Organism: Homo sapiens
Source: Blood transcription modules (Li and others, 2014)

Genes (11):
- ARMC9 (armadillo repeat containing 9)
- CPEB3 (cytoplasmic polyadenylation element binding protein 3)
- ELAVL3 (ELAV like RNA binding protein 3)
- EVX1 (even-skipped homeobox 1)
- GP1BB (glycoprotein Ib platelet subunit beta)
- GRIN1 (glutamate ionotropic receptor NMDA type subunit 1)
- PDLIM7 (PDZ and LIM domain 7)
- PSD (pleckstrin and Sec7 domain containing)
- SOX15 (SRY-box transcription factor 15)
- TCF15 (transcription factor 15)
- YBX1 /// YBX1P2

Module: TBA (M186)
